Organism: Danio rerio
Source: Gene Ontology annotations
Aspect: biological process
Evidence codes: IBA biological aspect of ancestor; IDA direct assay; IEA electronic annotation; ISS sequence or structural similarity; NAS non-traceable author statement

Genes annotated directly (19):
- slc30a1a (solute carrier family 30 member 1a): acts upstream of or within, ISS PMID:16500426
- slc30a2 (solute carrier family 30 member 2): acts upstream of or within, ISS PMID:16500426
- slc30a4 (solute carrier family 30 member 4): acts upstream of or within, ISS PMID:16500426
- slc30a5 (solute carrier family 30 member 5): acts upstream of or within, ISS PMID:16500426 | involved in, IEA
- slc30a6 (solute carrier family 30 member 6): acts upstream of or within, ISS PMID:16500426 | involved in, IBA
- slc30a7 (solute carrier family 30 member 7): acts upstream of or within, ISS PMID:16500426 | involved in, IEA
- slc30a8 (solute carrier family 30 member 8): acts upstream of or within, ISS PMID:16500426
- slc30a9 (solute carrier family 30 member 9): acts upstream of or within, ISS PMID:16500426 | involved in, IEA; ISS; IBA
- slc39a1 (solute carrier family 39 member 1): acts upstream of or within, IDA PMID:15683366; ISS PMID:16500426 | involved in, IEA
- slc39a10 (solute carrier family 39 member 10): acts upstream of or within, IDA PMID:18477665; ISS PMID:16500426
- slc39a11 (solute carrier family 39, member 11): acts upstream of or within, ISS PMID:16500426 | involved in, IEA
- slc39a13 (solute carrier family 39 member 13): acts upstream of or within, ISS PMID:16500426 | involved in, ISS
- slc39a14 (solute carrier family 39 member 14): acts upstream of or within, ISS PMID:16500426
- slc39a3 (solute carrier family 39 member 3): acts upstream of or within, ISS PMID:16500426 | involved in, IEA
- slc39a4 (solute carrier family 39 member 4): acts upstream of or within, ISS PMID:16500426
- slc39a6 (solute carrier family 39 member 6): acts upstream of or within, NAS PMID:15129296; ISS PMID:16500426
- slc39a7 (solute carrier family 39 member 7): acts upstream of or within, ISS PMID:16500426
- slc39a8 (solute carrier family 39 member 8): acts upstream of or within, ISS PMID:16500426
- slc39a9 (solute carrier family 39 member 9): acts upstream of or within, ISS PMID:16500426 | involved in, IEA

Further genes annotated to more specific terms (3):
- slc30a1b (solute carrier family 30 member 1b)
- slc30a10 (solute carrier family 30 member 10)
- slc39a5 (solute carrier family 39 member 5)

GO term: zinc ion transport
The directed movement of zinc (Zn II) ions into, out of or within a cell, or between cells, by means of some agent such as a transporter or pore.
Identifier: GO:0006829
Synonyms: zinc II ion transport; zinc transport
Parent terms: is a transition metal ion transport
Child terms with annotated genes: zinc ion transmembrane transport (22)
